Organism: Homo sapiens
Source: Enrichr library Azimuth 2023
Set type: marker genes of a cell type
Resource: https://azimuth.hubmapconsortium.org/

Genes (9):
TAGLN, IGFBP5, CCN2, GPX3, CCN1, TPM2, PRELP, MT1X, SPARCL1

Gene set: Lung V2 (HLCA)-ann Level 3-Myofibroblasts
